# apical part of cell

Organism: Mus musculus
Source: miEAA, miRPathDB GO Cellular component mature

microRNAs (1):
- mmu-miR-3074-1-3p
